Organism: Macaca mulatta
Source: Gene Ontology annotations
Aspect: cellular component
Evidence codes: IBA biological aspect of ancestor; IEA electronic annotation

Genes annotated directly (2):
- LOC708538 (survival motor neuron protein pseudogene): is active in, IBA | located in, IEA
- SMN1 (survival of motor neuron 1, telomeric): is active in, IBA | located in, IEA

Genes annotated directly: located in, IEA (8):
- DDX20 (DEAD-box helicase 20)
- GEMIN2 (gem nuclear organelle associated protein 2)
- GEMIN5 (gem nuclear organelle associated protein 5)
- GEMIN6 (gem nuclear organelle associated protein 6)
- GEMIN7 (gem nuclear organelle associated protein 7)
- HABP4 (hyaluronan binding protein 4)
- NPAT (nuclear protein, coactivator of histone transcription)
- ZPR1 (ZPR1 zinc finger)

GO term: Gemini of Cajal bodies
Nuclear bodies frequently found near or associated with Cajal bodies (also called coiled bodies or CBs). Gemini of coiled bodies, or 'gems', are similar in size and shape to CBs, and often indistinguishable under the microscope. Unlike CBs, gems do not contain small nuclear ribonucleoproteins (snRNPs); they contain a protein called survivor of motor neurons (SMN) whose function relates to snRNP biogenesis. Gems are believed to assist CBs in snRNP biogenesis, and to play a role in the etiology of spinal muscular atrophy (SMA).
Identifier: GO:0097504
Synonyms: Gemini of coiled bodies; Gems
Parent terms: is a nuclear body
